Factor: USP7 (ubiquitin specific peptidase 7) (part 2 of 4)
Species: Homo sapiens
Database: GTRD 20.06
Method: at least one ChIP-seq meta-cluster of the factor in the promoter, -1000 to +100 bp from the transcription start site

Bound genes, continued:
ENSG00000111671, ENSG00000111780, ENSG00000111850, ENSG00000115239, ENSG00000116957, ENSG00000119812, ENSG00000120341, ENSG00000120709, ENSG00000124224, ENSG00000124593, ENSG00000125514, ENSG00000130703, ENSG00000137843, ENSG00000139323, ENSG00000141858, ENSG00000141979, ENSG00000144455, ENSG00000144785, ENSG00000145391, ENSG00000145979, ENSG00000146147, ENSG00000148362, ENSG00000150526, ENSG00000151067, ENSG00000151327,
ENSG00000154874, ENSG00000156273, ENSG00000157306, ENSG00000158169, ENSG00000158747, ENSG00000159216, ENSG00000163156, ENSG00000163602, ENSG00000164053, ENSG00000166272, ENSG00000166848, ENSG00000167774, ENSG00000167807, ENSG00000168852, ENSG00000169084, ENSG00000169093, ENSG00000170919, ENSG00000171570, ENSG00000172014, ENSG00000173366, ENSG00000174840, ENSG00000175170, ENSG00000175779, ENSG00000176659, ENSG00000176700,
ENSG00000176933, ENSG00000177418, ENSG00000177822, ENSG00000178882, ENSG00000179082, ENSG00000180071, ENSG00000180385, ENSG00000181135, ENSG00000181222, ENSG00000182621, ENSG00000182814, ENSG00000184220, ENSG00000185168, ENSG00000186301, ENSG00000186369, ENSG00000186448, ENSG00000186854, ENSG00000188002, ENSG00000188280, ENSG00000196295, ENSG00000196605, ENSG00000196741, ENSG00000196951, ENSG00000197536, ENSG00000197912,
ENSG00000197943, ENSG00000198948, ENSG00000203307, ENSG00000203321, ENSG00000203497, ENSG00000203546, ENSG00000203709, ENSG00000203761, ENSG00000204060, ENSG00000204709, ENSG00000204860, ENSG00000205424, ENSG00000205534, ENSG00000205579, ENSG00000206828, ENSG00000212127, ENSG00000213160, ENSG00000213204, ENSG00000213228, ENSG00000213866, ENSG00000213999, ENSG00000214106, ENSG00000214145, ENSG00000214189, ENSG00000214347,
ENSG00000214433, ENSG00000214439, ENSG00000214593, ENSG00000214900, ENSG00000214999, ENSG00000215067, ENSG00000215105, ENSG00000215154, ENSG00000215158, ENSG00000215811, ENSG00000215838, ENSG00000215878, ENSG00000216519, ENSG00000216621, ENSG00000217801, ENSG00000218502, ENSG00000220347, ENSG00000220412, ENSG00000221990, ENSG00000223398, ENSG00000223475, ENSG00000223508, ENSG00000223653, ENSG00000223734, ENSG00000223745,
ENSG00000223768, ENSG00000223774, ENSG00000223880, ENSG00000223935, ENSG00000224032, ENSG00000224086, ENSG00000224093, ENSG00000224157, ENSG00000224162, ENSG00000224311, ENSG00000224321, ENSG00000224366, ENSG00000224418, ENSG00000224467, ENSG00000224616, ENSG00000224647, ENSG00000224680, ENSG00000224897, ENSG00000225138, ENSG00000225216, ENSG00000225398, ENSG00000225422, ENSG00000225446, ENSG00000225506, ENSG00000225511,
ENSG00000225513, ENSG00000225880, ENSG00000225969, ENSG00000225975, ENSG00000225979, ENSG00000226048, ENSG00000226054, ENSG00000226067, ENSG00000226200, ENSG00000226239, ENSG00000226386, ENSG00000226389, ENSG00000226419, ENSG00000226435, ENSG00000226445, ENSG00000226767, ENSG00000226803, ENSG00000226856, ENSG00000226886, ENSG00000226912, ENSG00000226954, ENSG00000227008, ENSG00000227028, ENSG00000227175, ENSG00000227201,
ENSG00000227262, ENSG00000227398, ENSG00000227438, ENSG00000227454, ENSG00000227486, ENSG00000227540, ENSG00000227543, ENSG00000227671, ENSG00000227755, ENSG00000227775, ENSG00000227776, ENSG00000227790, ENSG00000227946, ENSG00000228007, ENSG00000228015, ENSG00000228144, ENSG00000228175, ENSG00000228201, ENSG00000228265, ENSG00000228274, ENSG00000228293, ENSG00000228323, ENSG00000228327, ENSG00000228340, ENSG00000228393,
ENSG00000228404, ENSG00000228432, ENSG00000228512, ENSG00000228616, ENSG00000228624, ENSG00000228639, ENSG00000228709, ENSG00000228782, ENSG00000228801, ENSG00000228839, ENSG00000228956, ENSG00000229204, ENSG00000229228, ENSG00000229291, ENSG00000229421, ENSG00000229473, ENSG00000229498, ENSG00000229582, ENSG00000229666, ENSG00000229766, ENSG00000229931, ENSG00000229947, ENSG00000229989, ENSG00000230021, ENSG00000230138,
ENSG00000230155, ENSG00000230157, ENSG00000230161, ENSG00000230185, ENSG00000230530, ENSG00000230570, ENSG00000230612, ENSG00000230641, ENSG00000230658, ENSG00000230690, ENSG00000230832, ENSG00000230910, ENSG00000230918, ENSG00000231154, ENSG00000231187, ENSG00000231294, ENSG00000231304, ENSG00000231424, ENSG00000231471, ENSG00000231503, ENSG00000231513, ENSG00000231536, ENSG00000231547, ENSG00000231564, ENSG00000231566,
ENSG00000231584, ENSG00000231593, ENSG00000231703, ENSG00000231706, ENSG00000231770, ENSG00000231793, ENSG00000231856, ENSG00000231881, ENSG00000231909, ENSG00000231991, ENSG00000232065, ENSG00000232202, ENSG00000232259, ENSG00000232298, ENSG00000232412, ENSG00000232480, ENSG00000232504, ENSG00000232725, ENSG00000232756, ENSG00000232848, ENSG00000232912, ENSG00000233058, ENSG00000233203, ENSG00000233225, ENSG00000233396,
ENSG00000233403, ENSG00000233410, ENSG00000233509, ENSG00000233529, ENSG00000233639, ENSG00000233672, ENSG00000233720, ENSG00000233723, ENSG00000233792, ENSG00000233851, ENSG00000233871, ENSG00000233975, ENSG00000234060, ENSG00000234174, ENSG00000234233, ENSG00000234491, ENSG00000234509, ENSG00000234688, ENSG00000234699, ENSG00000234928, ENSG00000234962, ENSG00000235013, ENSG00000235021, ENSG00000235035, ENSG00000235042,
ENSG00000235151, ENSG00000235159, ENSG00000235237, ENSG00000235371, ENSG00000235501, ENSG00000235636, ENSG00000235790, ENSG00000235910, ENSG00000235944, ENSG00000235988, ENSG00000236030, ENSG00000236153, ENSG00000236200, ENSG00000236269, ENSG00000236352, ENSG00000236514, ENSG00000236519, ENSG00000236617, ENSG00000236677, ENSG00000236790, ENSG00000236869, ENSG00000236953, ENSG00000237004, ENSG00000237092, ENSG00000237193,
ENSG00000237263, ENSG00000237298, ENSG00000237436, ENSG00000237661, ENSG00000237786, ENSG00000237879, ENSG00000237945, ENSG00000237947, ENSG00000237980, ENSG00000238045, ENSG00000238123, ENSG00000238166, ENSG00000238221, ENSG00000238287, ENSG00000238290, ENSG00000239523, ENSG00000239828, ENSG00000239911, ENSG00000239969, ENSG00000239985, ENSG00000240163, ENSG00000240216, ENSG00000240429, ENSG00000240535, ENSG00000240875,
ENSG00000241146, ENSG00000241439, ENSG00000241641, ENSG00000242073, ENSG00000242162, ENSG00000242242, ENSG00000242337, ENSG00000242759, ENSG00000243024, ENSG00000243479, ENSG00000243491, ENSG00000243501, ENSG00000244036, ENSG00000244153, ENSG00000244490, ENSG00000244513, ENSG00000244573, ENSG00000244627, ENSG00000245059, ENSG00000245156, ENSG00000245281, ENSG00000245322, ENSG00000245526, ENSG00000245552, ENSG00000245694,
ENSG00000245750, ENSG00000245768, ENSG00000245910, ENSG00000245958, ENSG00000246095, ENSG00000246250, ENSG00000246263, ENSG00000246323, ENSG00000246560, ENSG00000246596, ENSG00000246627, ENSG00000246889, ENSG00000246898, ENSG00000246982, ENSG00000247199, ENSG00000247317, ENSG00000247324, ENSG00000247699, ENSG00000248092, ENSG00000248101, ENSG00000248121, ENSG00000248127, ENSG00000248161, ENSG00000248334, ENSG00000248503,
ENSG00000248528, ENSG00000248587, ENSG00000248668, ENSG00000248854, ENSG00000248925, ENSG00000248993, ENSG00000249085, ENSG00000249216, ENSG00000249494, ENSG00000249599, ENSG00000249673, ENSG00000249679, ENSG00000249738, ENSG00000249743, ENSG00000249780, ENSG00000249898, ENSG00000250061, ENSG00000250306, ENSG00000250400, ENSG00000250600, ENSG00000250634, ENSG00000250644, ENSG00000250654, ENSG00000250692, ENSG00000250705,
ENSG00000250770, ENSG00000251131, ENSG00000251151, ENSG00000251298, ENSG00000251301, ENSG00000251396, ENSG00000251461, ENSG00000251516, ENSG00000251537, ENSG00000251550, ENSG00000251569, ENSG00000251604, ENSG00000252139, ENSG00000253133, ENSG00000253299, ENSG00000253320, ENSG00000253603, ENSG00000253618, ENSG00000253633, ENSG00000253695, ENSG00000253771, ENSG00000253865, ENSG00000253882, ENSG00000253917, ENSG00000253981,
ENSG00000254027, ENSG00000254091, ENSG00000254244, ENSG00000254275, ENSG00000254279, ENSG00000254333, ENSG00000254363, ENSG00000254427, ENSG00000254483, ENSG00000254610, ENSG00000254635, ENSG00000254678, ENSG00000254699, ENSG00000254732, ENSG00000254762, ENSG00000254779, ENSG00000254780, ENSG00000254854, ENSG00000254860, ENSG00000254887, ENSG00000254893, ENSG00000254929, ENSG00000255045, ENSG00000255054, ENSG00000255073,
ENSG00000255093, ENSG00000255121, ENSG00000255136, ENSG00000255139, ENSG00000255145, ENSG00000255198, ENSG00000255234, ENSG00000255236, ENSG00000255254, ENSG00000255267, ENSG00000255292, ENSG00000255299, ENSG00000255339, ENSG00000255432, ENSG00000255439, ENSG00000255507, ENSG00000255513, ENSG00000255517, ENSG00000255518, ENSG00000255533, ENSG00000255568, ENSG00000255663, ENSG00000255790, ENSG00000255864, ENSG00000255872,
ENSG00000255921, ENSG00000255958, ENSG00000255966, ENSG00000256030, ENSG00000256035, ENSG00000256164, ENSG00000256206, ENSG00000256248, ENSG00000256377, ENSG00000256500, ENSG00000256591, ENSG00000256594, ENSG00000256632, ENSG00000256646, ENSG00000256742, ENSG00000256861, ENSG00000256966, ENSG00000257052, ENSG00000257155, ENSG00000257221, ENSG00000257252, ENSG00000257327, ENSG00000257341, ENSG00000257489, ENSG00000257622,
ENSG00000257800, ENSG00000257830, ENSG00000257839, ENSG00000258017, ENSG00000258186, ENSG00000258256, ENSG00000258285, ENSG00000258311, ENSG00000258325, ENSG00000258376, ENSG00000258384, ENSG00000258404, ENSG00000258457, ENSG00000258465, ENSG00000258539, ENSG00000258568, ENSG00000258569, ENSG00000258655, ENSG00000258674, ENSG00000258677, ENSG00000258704, ENSG00000258728, ENSG00000258748, ENSG00000258790, ENSG00000258881,
ENSG00000258924, ENSG00000258957, ENSG00000259003, ENSG00000259053, ENSG00000259059, ENSG00000259060, ENSG00000259115, ENSG00000259130, ENSG00000259132, ENSG00000259171, ENSG00000259242, ENSG00000259251, ENSG00000259273, ENSG00000259308, ENSG00000259316, ENSG00000259319, ENSG00000259337, ENSG00000259347, ENSG00000259349, ENSG00000259354, ENSG00000259363, ENSG00000259372, ENSG00000259404, ENSG00000259424, ENSG00000259467,
ENSG00000259522, ENSG00000259555, ENSG00000259564, ENSG00000259570, ENSG00000259577, ENSG00000259595, ENSG00000259609, ENSG00000259641, ENSG00000259685, ENSG00000259775, ENSG00000259784, ENSG00000259788, ENSG00000259827, ENSG00000259863, ENSG00000259943, ENSG00000259953, ENSG00000260000, ENSG00000260007, ENSG00000260081, ENSG00000260148, ENSG00000260170, ENSG00000260173, ENSG00000260209, ENSG00000260213, ENSG00000260249,
ENSG00000260281, ENSG00000260282, ENSG00000260285, ENSG00000260338, ENSG00000260352, ENSG00000260382, ENSG00000260404, ENSG00000260411, ENSG00000260430, ENSG00000260475, ENSG00000260526, ENSG00000260572, ENSG00000260584, ENSG00000260608, ENSG00000260624, ENSG00000260641, ENSG00000260657, ENSG00000260714, ENSG00000260729, ENSG00000260735, ENSG00000260774, ENSG00000260778, ENSG00000260861, ENSG00000260874, ENSG00000260927,
ENSG00000260992, ENSG00000261002, ENSG00000261029, ENSG00000261067, ENSG00000261071, ENSG00000261202, ENSG00000261348, ENSG00000261431, ENSG00000261439, ENSG00000261459, ENSG00000261471, ENSG00000261485, ENSG00000261553, ENSG00000261575, ENSG00000261714, ENSG00000261832, ENSG00000261886, ENSG00000262099, ENSG00000262481, ENSG00000262583, ENSG00000262587, ENSG00000262633, ENSG00000262660, ENSG00000262691, ENSG00000262879,
ENSG00000263020, ENSG00000263212, ENSG00000263293, ENSG00000263307, ENSG00000263370, ENSG00000263551, ENSG00000263620, ENSG00000263627, ENSG00000263809, ENSG00000263884, ENSG00000263917, ENSG00000263934, ENSG00000263963, ENSG00000264148, ENSG00000264187, ENSG00000264443, ENSG00000264488, ENSG00000264538, ENSG00000264545, ENSG00000264772, ENSG00000264834, ENSG00000264845, ENSG00000264920, ENSG00000265008, ENSG00000265028,
ENSG00000265118, ENSG00000265179, ENSG00000265257, ENSG00000265690, ENSG00000265818, ENSG00000266101, ENSG00000266149, ENSG00000266202, ENSG00000266302, ENSG00000266473, ENSG00000266575, ENSG00000266673, ENSG00000266865, ENSG00000266891, ENSG00000266904, ENSG00000266929, ENSG00000267001, ENSG00000267002, ENSG00000267121, ENSG00000267125, ENSG00000267146, ENSG00000267174, ENSG00000267179, ENSG00000267228, ENSG00000267261,
ENSG00000267265, ENSG00000267278, ENSG00000267280, ENSG00000267282, ENSG00000267314, ENSG00000267322, ENSG00000267334, ENSG00000267335, ENSG00000267340, ENSG00000267416, ENSG00000267475, ENSG00000267477, ENSG00000267519, ENSG00000267552, ENSG00000267654, ENSG00000267676, ENSG00000267699, ENSG00000267740, ENSG00000267750, ENSG00000267751, ENSG00000267827, ENSG00000267852, ENSG00000267858, ENSG00000267986, ENSG00000268061,
ENSG00000268088, ENSG00000268107, ENSG00000268133, ENSG00000268157, ENSG00000268173, ENSG00000268364, ENSG00000268643, ENSG00000268750, ENSG00000268790, ENSG00000268804, ENSG00000268858, ENSG00000268889, ENSG00000269026, ENSG00000269038, ENSG00000269139, ENSG00000269145, ENSG00000269153, ENSG00000269181, ENSG00000269307, ENSG00000269388, ENSG00000269403, ENSG00000269533, ENSG00000269590, ENSG00000269749, ENSG00000269755,
ENSG00000269800, ENSG00000269859, ENSG00000269921, ENSG00000269954, ENSG00000269961, ENSG00000270024, ENSG00000270111, ENSG00000270149, ENSG00000270316, ENSG00000270332, ENSG00000270419, ENSG00000270427, ENSG00000270435, ENSG00000270604, ENSG00000270673, ENSG00000270761, ENSG00000270876, ENSG00000271040, ENSG00000271099, ENSG00000271119, ENSG00000271335, ENSG00000271361, ENSG00000271380, ENSG00000271443, ENSG00000271538,
ENSG00000271707, ENSG00000271727, ENSG00000271784, ENSG00000271810, ENSG00000271855, ENSG00000271938, ENSG00000271949, ENSG00000271991, ENSG00000272057, ENSG00000272068, ENSG00000272081, ENSG00000272086, ENSG00000272145, ENSG00000272162, ENSG00000272172, ENSG00000272192, ENSG00000272269, ENSG00000272277, ENSG00000272282, ENSG00000272410, ENSG00000272438, ENSG00000272524, ENSG00000272556, ENSG00000272562, ENSG00000272617,
ENSG00000272645, ENSG00000272647, ENSG00000272662, ENSG00000272663, ENSG00000272679, ENSG00000272710, ENSG00000272721, ENSG00000272734, ENSG00000272741, ENSG00000272752, ENSG00000272772, ENSG00000272853, ENSG00000272869, ENSG00000272888, ENSG00000272921, ENSG00000272931, ENSG00000272933, ENSG00000272969, ENSG00000273004, ENSG00000273025, ENSG00000273049, ENSG00000273137, ENSG00000273154, ENSG00000273184, ENSG00000273189,
ENSG00000273217, ENSG00000273269, ENSG00000273340, ENSG00000273345, ENSG00000273432, ENSG00000273472, ENSG00000273537, ENSG00000273654, ENSG00000273674, ENSG00000273734, ENSG00000274086, ENSG00000274173, ENSG00000274259, ENSG00000274430, ENSG00000274760, ENSG00000274775, ENSG00000274922, ENSG00000275198, ENSG00000275294, ENSG00000275406, ENSG00000275630, ENSG00000275645, ENSG00000275646, ENSG00000275674, ENSG00000275693,
ENSG00000276087, ENSG00000276302, ENSG00000276627, ENSG00000276678, ENSG00000276784, ENSG00000276805, ENSG00000277072, ENSG00000277108, ENSG00000277444, ENSG00000277496, ENSG00000277511, ENSG00000277524, ENSG00000277572, ENSG00000277602, ENSG00000277830, ENSG00000278013, ENSG00000278041, ENSG00000278050, ENSG00000278077, ENSG00000278144, ENSG00000278180, ENSG00000278922, ENSG00000278952, ENSG00000278982, ENSG00000279048,
ENSG00000279063, ENSG00000279093, ENSG00000279119, ENSG00000279127, ENSG00000279130, ENSG00000279140, ENSG00000279183, ENSG00000279212, ENSG00000279227, ENSG00000279257, ENSG00000279306, ENSG00000279329, ENSG00000279369, ENSG00000279407, ENSG00000279430, ENSG00000279446, ENSG00000279491, ENSG00000279539, ENSG00000279584, ENSG00000279602, ENSG00000279605, ENSG00000279617, ENSG00000279689, ENSG00000279691, ENSG00000279708,
ENSG00000279742, ENSG00000279753, ENSG00000279781, ENSG00000279791, ENSG00000279799, ENSG00000279809, ENSG00000279877, ENSG00000279879, ENSG00000279886, ENSG00000279901, ENSG00000279988, ENSG00000280037, ENSG00000280120, ENSG00000280122, ENSG00000280129, ENSG00000280161, ENSG00000280177, ENSG00000280186, ENSG00000280187, ENSG00000280194, ENSG00000280233, ENSG00000280277, ENSG00000280303, ENSG00000280304, ENSG00000280331,
ENSG00000280367, ENSG00000280377, ENSG00000280417, ENSG00000280440, ENSG00000280671, ENSG00000280717, ENSG00000280734, ENSG00000280828, ENSG00000280987, ENSG00000280991, ENSG00000281126, ENSG00000281311, ENSG00000281348, ENSG00000281676, ENSG00000281808, ENSG00000281938, ENSG00000282278, ENSG00000282527, ENSG00000282682, ENSG00000282827, ENSG00000282836, ENSG00000282840, ENSG00000282988, ENSG00000282996, ENSG00000283142,
ENSG00000283162, ENSG00000283208, ENSG00000283224, ENSG00000283228, ENSG00000283332, ENSG00000283352, ENSG00000283403, ENSG00000283430, ENSG00000283528, ENSG00000283549, ENSG00000283563, ENSG00000283590, ENSG00000283663, ENTPD1-AS1, ENTPD2, ENTPD3-AS1, ENTPD5, ENTPD8, ENTR1, ENTREP3, ENY2, EOGT, EOLA2, EOLA2-DT, EP300,
EP300-AS1, EP400, EP400P1, EPB41, EPB41L1, EPB41L4B, EPB41L5, EPC1, EPCIP-AS1, EPDR1, EPG5, EPHA1, EPHA1-AS1, EPHA10, EPHA3, EPHA4, EPHA5, EPHA5-AS1, EPHB1, EPHB6, EPHX1, EPHX4, EPM2A-DT, EPM2AIP1, EPN1,
EPN2, EPN2-AS1, EPOR, EPS15, EPS15L1, EPS8, EPS8L1, EPS8L2, ERAL1, ERAP1, ERAP2, ERBB2, ERBIN, ERCC1, ERCC2, ERCC4, ERCC8, ERF, ERG28, ERGIC1, ERGIC3, ERI2, ERI3, ERICH6, ERICH6-AS1,
ERLEC1, ERLIN1, ERLIN2, ERLN, ERMARD, ERMN, ERMP1, ERN1, ERO1A, ERP44, ERRFI1, ERV3-1, ERVK3-1, ESAM, ESAM-AS1, ESCO1, ESCO2, ESF1, ESPL1, ESPN, ESPNL, ESR2, ESS2, ESYT1, ESYT2,
ETF1, ETFA, ETFDH, ETFRF1, ETHE1, ETNK1, ETNK1-DT, ETNK2, ETNPPL, ETS1, ETV2, ETV5, ETV6, EVA1A-AS, EVA1B, EVA1C, EVI5, EVI5L, EVL, EWSR1, EXD1, EXD2, EXD3, EXO1, EXO5,
EXOC2, EXOC3, EXOC4, EXOC6B, EXOC7, EXOG, EXOSC2, EXOSC3, EXOSC4, EXOSC7, EXOSC8, EXOSC8P1, EXOSC9, EXPH5, EXT1, EXT2, EXTL3, EXTL3-AS1, EYA3, EYA4, EZH1, EZH2, EZR, F12, F13A1,
F3, F5, F8, FA2H, FAABTP, FAAH, FAAP20, FAAP24, FABP5, FABP5P3, FABP5P5, FADS1, FADS2, FADS3, FAF1, FAF2, FAHD1, FAHD2A, FAHD2B, FAM107B, FAM110A, FAM111A, FAM111A-DT, FAM111B, FAM114A2,
FAM117A, FAM124A, FAM131A, FAM131B-AS2, FAM131C, FAM133B, FAM133GP, FAM13A, FAM13B, FAM13C, FAM149B1, FAM151B, FAM151B-DT, FAM153CP, FAM156A, FAM157A, FAM162A, FAM167A, FAM168A, FAM168B, FAM169A, FAM171A1, FAM171A2, FAM171B, FAM174B,
FAM174C, FAM184A, FAM185A, FAM187A, FAM193A, FAM199X, FAM204A, FAM20C, FAM216A, FAM219A, FAM219B, FAM21EP, FAM220A, FAM221A, FAM221B, FAM222A, FAM222B, FAM227B, FAM228B, FAM234B, FAM241B, FAM24B, FAM32A, FAM3C, FAM41C,
FAM43A, FAM47E, FAM50B, FAM53A, FAM53B, FAM66B, FAM76B, FAM78A, FAM81A, FAM86C1P, FAM86C2P, FAM86DP, FAM86EP, FAM86JP, FAM86KP, FAM89A, FAM89B, FAM8A1, FAM91A1, FAN1, FANCD2, FANCE, FANCM, FAR2-AS1, FARP1,
FARP2, FARSA, FAS, FASN, FASTK, FASTKD1, FASTKD2, FASTKD3, FASTKD4, FASTKD5, FAU, FAUP4, FBF1, FBH1, FBL, FBLIM1, FBLN5, FBLN7, FBRSL1, FBXL13, FBXL15, FBXL16, FBXL17, FBXL18, FBXL2,
FBXL20, FBXL3, FBXL4, FBXL5, FBXL6, FBXL8, FBXL9P, FBXO10, FBXO15, FBXO16, FBXO2, FBXO21, FBXO22, FBXO24, FBXO25, FBXO28, FBXO30, FBXO31, FBXO32, FBXO34, FBXO34-AS1, FBXO36, FBXO38, FBXO4, FBXO41,
FBXO43, FBXO44, FBXO45, FBXO46, FBXO48, FBXO5, FBXO8, FBXW2, FBXW7, FBXW8, FBXW9, FCGRT, FCHO1, FCHO2, FCHSD2, FCRL3, FCRL3-AS1, FCRL6, FCRLB, FCSK, FDFT1, FDPS, FDX2, FECH, FEM1B,
FEN1, FENDRR, FER, FER1L4, FERMT1, FERMT3, FFAR3, FGD4, FGD5-AS1, FGD6, FGF14-AS2, FGF14-IT1, FGF7, FGF8, FGF9, FGFBP2, FGFBP3, FGFR1, FGFR1OP2, FGFR2, FGFR4, FGL2, FH, FHAD1, FHIP1A,
FHIP1A-DT, FHIP2A, FHIT, FHL2, FHL3, FHOD1, FIBP, FICD, FIGNL1, FILIP1L, FIP1L1, FIRRM, FIS1, FITM2, FJX1, FKBP10, FKBP11, FKBP15, FKBP1A, FKBP1B, FKBP3, FKBP4, FKBP7, FKBP8, FKBPL,
FKRP, FKTN, FKTN-AS1, FLAD1, FLCN, FLG-AS1, FLII, FLJ30679, FLJ33534, FLJ38576, FLNA, FLNB, FLNC-AS1, FLOT2, FLRT3, FLT3, FLT3LG, FLT4, FLYWCH1, FLYWCH2, FMC1, FMC1-LUC7L2, FMN1, FMNL1, FMNL3,
FMO4, FMO5, FNDC1, FNDC11, FNDC3A, FNDC4, FNDC5, FNIP1, FNIP2, FNTA, FO704657.1, FOCAD-AS1, FOS, FOSB, FOSL2, FOXB2, FOXD1, FOXD3-AS1, FOXJ2, FOXJ3, FOXK1, FOXK2, FOXM1, FOXN2, FOXN3,
FOXN3-AS1, FOXN4, FOXO1B, FOXO3, FOXO4, FOXP1, FOXP2, FOXRED1, FOXRED2, FPGS, FPGT, FPGT-TNNI3K, FRA10AC1, FRG1, FRG1-DT, FRG1HP, FRG1JP, FRMD3, FRMD4B, FRMD6, FRMD6-AS1, FRMD8, FRMPD1, FRRS1, FRS2,
FRS3, FRY, FRYL, FSAF1, FSCN1, FSD1, FSD1L, FSIP1, FST, FSTL1, FSTL3, FTCD, FTCDNL1, FTH1, FTSJ1, FTX, FUBP3, FUCA1, FUNDC2, FUOM, FUT4, FXN, FXR1, FXR2, FXYD2,
FXYD5, FXYD6, FXYD7, FYN, FYRD1, FYTTD1, FZD1, FZD5, FZD6, FZD9, FZR1, G2E3, G3BP1, G3BP2, G6PC3, G6PD, GAB3, GABARAP, GABARAPL2, GABPB2, GABRR1, GAD1, GADD45GIP1, GADL1, GAK,
GAL3ST3, GALC, GALE, GALK2, GALNT1, GALNT10, GALNT11, GALNT12, GALNT18, GALNT2, GALNT3, GALNT6, GALNT7-DT, GALNT8, GALT, GAMT, GANAB, GANC, GAPDH, GAR1, GAR1-DT, GAREM2, GARIN5A, GARNL3, GARRE1,
GARS1, GAS2, GAS5, GAS7, GATA2, GATA3, GATA3-AS1, GATAD2A, GATAD2B, GATB, GATC, GATM, GBA1, GBA2, GBGT1, GBX1, GCA, GCAT, GCAWKR, GCC1, GCC2, GCDH, GCFC2, GCH1, GCLC,
GCLM, GCN1, GCSAML, GCSH, GDAP1, GDE1, GDF5, GDI1, GDI2, GDNF, GDPD1, GDPD5, GDPGP1, GEM, GEMIN2, GEMIN5, GEMIN6, GEMIN7, GET1, GET3, GET4, GFAP, GFI1B, GFM1, GFM2,
GFOD1, GFOD3P, GFPT1, GFRA2, GFRA3, GFUS, GGA1, GGA2, GGA3, GGACT, GGCT, GGCTP1, GGH, GGN, GGNBP2, GGPS1, GGT1, GGT7, GH1, GH2, GHITM, GHRHR, GHRLOS, GID4, GID8,
GIGYF2, GIHCG, GIMAP1, GIMAP1-GIMAP5, GIMAP5, GIN1, GINM1, GINS2, GIPC1, GIT1, GIT2, GJB6, GJC1, GK, GK5, GLA, GLB1, GLB1L3, GLCE, GLDC, GLE1, GLI1, GLI2, GLI4, GLIPR1L2,
GLIPR2, GLIS2, GLIS3, GLMP, GLO1, GLRA1, GLRX, GLRX5, GLS2, GLT8D1, GLT8D2, GLTP, GLUD1, GLUD1P2, GLUD1P3, GLUL, GLYATL1-AS1, GMEB1, GMFB, GMFG, GMNC, GMNN, GMPPA, GMPS, GNA13,
GNA15, GNA15-DT, GNAI2, GNAI3, GNAL, GNAS, GNAT1, GNB1L, GNB2, GNB4, GNB5, GNE, GNG2, GNG4, GNG5, GNGT2, GNL3, GNL3L, GNPAT, GNPDA1, GNPDA2, GNPNAT1, GNPTAB, GNPTG, GNRHR2,
GNS, GOLGA1, GOLGA3, GOLGA4, GOLGA5, GOLGA7B, GOLGA7B-DT, GOLGA8A, GOLGA8B, GOLM2, GOLPH3, GOLT1B, GON7, GOPC, GORAB, GORAB-AS1, GORASP1, GORASP2, GOSR1, GOSR2, GOT2, GPAA1, GPALPP1, GPAM, GPANK1,
GPAT3, GPAT4, GPATCH2, GPATCH3, GPATCH4, GPATCH8, GPBP1, GPC1-AS1, GPC2, GPC3, GPCPD1, GPD1L, GPD2, GPHN, GPHRA, GPHRB, GPI, GPKOW, GPLD1, GPN1, GPN3, GPNMB, GPR107, GPR137, GPR137C,
GPR146, GPR158, GPR160, GPR161, GPR17, GPR171, GPR176, GPR176-DT, GPR180, GPR199P, GPR27, GPR3, GPR55, GPR63, GPR68, GPR85, GPRASP3, GPRC5B, GPS2, GPS2P2, GPSM1, GPSM2, GPSM3, GPT2, GRAMD1A,
GRAMD1C, GRAMD4, GRAP2, GRB10, GRB2, GRB7, GREB1, GRHPR, GRID1, GRID2IP, GRIK1, GRIK4, GRIN1, GRIN2A, GRIN2B, GRIN2C, GRINA, GRK2, GRK4, GRK6, GRN, GRPR, GRSF1, GRWD1, GSAP,
GSDMA, GSDMD, GSDME, GSEC, GSK3A, GSK3B, GSK3B-DT, GSN, GSPT1, GSPT2, GSR, GSTA9P, GSTCD, GSTK1, GSTM1, GSTM3, GSTO1, GSTO2, GSTP1, GTF2A1, GTF2A1-AS1, GTF2A2, GTF2B, GTF2E1, GTF2E2,
GTF2F1, GTF2F2, GTF2H2C, GTF2H3, GTF2H4, GTF2IP12, GTF2IP4, GTF2IRD2, GTF2IRD2B, GTF3A, GTF3C3, GTF3C5, GTF3C6, GTPBP1, GTPBP2, GTPBP3, GTPBP4, GTPBP6, GTPBP8, GTSE1, GTSE1-DT, GTSF1, GUCD1, GUF1, GUK1,
GUSB, GUSBP1, GUSBP11, GUSBP2, GVQW3, GXYLT1, GYG1, GYS1, GZF1, GZMA, GZMM, GZMOP, H1-2, H1-9P, H2AC10P, H2AC11, H2AC15, H2AC16, H2AC17, H2AC21, H2AC6, H2AC7, H2AC8, H2AZ1, H2AZ2,
H2AZ2-DT, H2BC10, H2BC11, H2BC15, H2BC17, H2BC18, H2BC26, H2BC4, H2BC5, H2BC7, H2BC8, H3-3A, H3-3B, H3C11, H3C12, H3C6, H3C8, H3C9P, H3P11, H3P3, H3P33, H4C11, H4C12, H4C13, H4C16,
H4C4, H4C6, H4C8, H6PD, HABP2, HABP4, HACD2, HACD4, HACE1, HACL1, HADH, HAGH, HAGHL, HAGLR, HAPLN4, HAPSTR1, HARS1, HARS2, HAS3, HAT1, HAUS2, HAUS3, HAUS4, HAUS5, HAUS5-DT,
HAUS6, HAUS7, HAUS8, HAVCR2, HAX1, HBP1, HBS1L, HCFC1, HCFC2, HCG18, HCG20, HCG27, HCLS1, HCN3, HCRTR1, HDAC1, HDAC10, HDAC11, HDAC2, HDAC4, HDAC4-AS1, HDAC5, HDAC6, HDAC7, HDDC2,
HDGF, HDHD3, HDHD5, HDHD5-AS1, HDIP1, HEATR1, HEATR5A, HEATR5A-DT, HEBP1, HEBP2, HECA, HECTD1, HECTD2, HECTD3, HEG1, HELB, HELLS, HELZ2, HEMGN, HEMK1, HEMK2, HERC2P2, HERC3, HERC4, HERC5,
HERPUD1, HERPUD2, HERPUD2-AS1, HES1, HES4, HES6, HEXA, HEXA-AS1, HEXD, HEXIM1, HEY1, HEY2, HEY2-AS1, HEYL, HGFAC, HGH1, HGS, HGSNAT, HHAT, HHATL, HHIP, HHIP-AS1, HIC1, HID1, HIF1A,
HIF1A-AS3, HIF1AN, HIGD2B, HIKESHI, HILPDA, HILPDA-AS1, HINT1, HINT2, HIPK1, HIPK1-AS1, HIPK3, HIRA, HIRIP3, HJURP, HLA-B, HLA-DMA, HLA-E, HLA-F, HLA-F-AS1, HLCS, HLF, HLTF, HLTF-AS1, HM13, HM13-IT1,
HMCES, HMG20A, HMGA1, HMGB1, HMGB3, HMGB3P22, HMGCL, HMGCR, HMGCS1, HMGN1, HMGN2, HMGN3, HMGN5, HMMR, HMOX1, HMOX2, HMSD, HMX3, HNF4A-AS1, HNF4G, HNRNPA0, HNRNPA1P49, HNRNPA2B1, HNRNPA3, HNRNPAB,
HNRNPDL, HNRNPF, HNRNPH1, HNRNPH2, HNRNPH3, HNRNPLL, HNRNPM, HNRNPR, HNRNPU, HNRNPUL1, HNRNPUL2, HNRNPUL2-BSCL2, HOMER2, HOMER3, HOOK2, HOXA11-AS, HOXB5, HOXB6, HOXC10, HP1BP3, HPDL, HPF1, HPGD, HPRT1, HPS1,
HPS3, HPS4, HPS6, HPSE, HR, HRAS, HRH1, HRH3, HRK, HROB, HS1BP3, HS2ST1, HS6ST1, HSBP1, HSBP1L1, HSD11B1L, HSD17B1-AS1, HSD17B10, HSD17B12, HSD17B14, HSD17B4, HSD17B6, HSD17B7, HSD3B7, HSDL2,
HSF1, HSF2BP, HSP90AA1, HSP90AB1, HSP90B1, HSPA12B, HSPA14, HSPA1B, HSPA2, HSPA2-AS1, HSPA4, HSPA6, HSPA8, HSPA9, HSPB9, HSPBAP1, HSPBP1, HSPD1, HSPE1, HSPE1-MOB4, HSPE1P22, HTATIP2, HTATSF1, HTD2, HTR1A,
HTR2B, HTR5A, HTR7, HTR7P1, HTRA2, HTT, HTT-AS, HUNK, HUS1, HUWE1, HVCN1, HYAL2, HYAL3, HYI, HYI-AS1, HYKK, HYLS1, HYMAI, HYOU1, IAH1, IARS1, IBA57, IBA57-DT, IBTK, ICA1L,
ICAM2, ICAM4, ICAM4-AS1, ICAM5, ICE1, ICMT, ICMT-DT, ICOS, ID2, ID2-AS1, IDE, IDH1, IDH3A, IDH3B, IDH3G, IDI1, IDS, IDUA, IER2, IER3IP1, IER5L, IFI16, IFI27L1, IFI35, IFI6,
IFIH1, IFITM2, IFNAR1, IFNAR2-IL10RB, IFNGR2, IFNLR1, IFRD1, IFT140, IFT172, IFT20, IFT22, IFT27, IFT38, IFT43, IFT46, IFT52, IFT56, IFT57, IFT70A, IFT70B, IFT80, IFT88, IFTAP, IGBP1, IGDCC4
